Organism: Canis lupus familiaris
Source: Gene Ontology annotations
Aspect: biological process
Evidence codes: IBA biological aspect of ancestor; IEA electronic annotation; ISS sequence or structural similarity

Genes annotated directly (5):
- A0A8I3Q225: involved in, IBA; IEA
- CCL3 (chemokine (C-C motif) ligand 3): involved in, ISS
- CD24 (CD24 molecule): involved in, IBA; IEA
- PLCG2 (phospholipase C gamma 2): involved in, IEA
- SYK (spleen associated tyrosine kinase): involved in, IEA

Further genes annotated to more specific terms (292):
A0A8I3MUT0, A0A8I3NHE7, A0A8I3NP28, A0A8I3NXE5, A0A8I3P6P0, A0A8I3Q0X8, A0A8I3Q4C9, A0A8I3S5X5, ADA, ADAM10, ADGRG3, ADRA2A, ADRA2B, ADRA2C, AIRE, ANGPTL6, ANXA1, ANXA3, AP3B1, ASCL2, ASTL, ATF2, ATM, ATP11C, AXL,
BAG6, BANK1, BATF, BATF3, BLOC1S3, BLOC1S4, BMPER, BTK, C17orf99, C1QA, C3, C5AR1, CAMK4, CCL19, CCL21, CCR7, CD180, CD19, CD2, CD22, CD244, CD27, CD28, CD3D, CD3E,
CD3G, CD4, CD40, CD40LG, CD6, CD70, CD74, CD79A, CD79B, CD84, CD86, CD8A, CDH26, CEBPG, CHD7, CLEC2B, CLU, CORO1A, CRTAM, CRTC3, CSF2, CTPS1, CTSG, CTSV, CUL4A,
CX3CR1, CXCL10, CXCL13, CXCL8, CXCR5, DCAF12, DCSTAMP, DHRS2, DLL4, DNASE1, DNASE1L3, DOCK10, DOCK11, DOCK2, DYSF, EBI3, ENTPD1, ENTPD7, EOMES, EPHB1, EPHB2, EXOSC6, F2, F2R, F2RL1,
F2RL3, FADD, FCER1G, FCER2, FERMT3, FGA, FGB, FGG, FGL1, FGL2, FIBP, FLT3, FLT3LG, FNIP1, FOXN1, FOXP3, GAPT, GATA1, GATA3, GBF1, GJA1, GLI3, GNAI1, GNAQ, GPR15LG,
GPR183, GPS2, GRP, HAVCR2, HELLS, HMGB1, HOXA9, HSH2D, HSPD1, ICAM3, ICOS, IFI35, IFNA5, IFNB1, IFNG, IKZF1, IKZF3, IL12B, IL13, IL15, IL2, IL21, IL6, INS, IRF2BP2,
ITGAL, ITGB3, ITK, JAG2, JAK2, KARS1, KAT7, KIT, KLRK1, KMT2A, KMT2E, LAG3, LAT2, LAX1, LBP, LCK, LCP2, LEP, LEPR, LFNG, LMBR1L, LOC100683045, LOC100683567, LOC100686162, LOC106557449,
LOC119876809, LOC611406, LRRC8A, LY6D, LY9, MALT1, MEN1, MTOR, MYH9, NCK1, NCR3, NFKBIZ, NLRC3, NMI, NOC4L, NOTCH2, NPR2, NR4A3, O97945, P2RY1, P2RY12, P81255, PBX1, PDGFRA, PDP2,
PEAR1, PECAM1, PIK3CD, PLCZ1, PLXNA1, PPBP, PRDX1, PRDX2, PRF1, PRG3, PRKCB, PRKCD, PRMT5, PRR7, PSEN1, PTK2B, PTPRC, PYCARD, RAB29, RAB44, RAG1, RAG2, RAP2B, RASA3, RASGRP1,
RELB, RGCC, RHOH, RSAD2, SANBR, SBNO2, SCART1, SCN11A, SEMA4A, SEMA6D, SH2D1A, SH2D2A, SLA2, SLAMF1, SLAMF7, SLAMF9, SLC18A2, SLC39A6, SLC39A7, SLC6A4, SMAD4, SMC2, SNAP23, SOS1, SOX4,
SPI1, ST3GAL1, STAT4, STK39, STOML2, STX11, STXBP2, STXBP3, TBX21, TCIM, TGFB1, THEMIS, TLR4, TMEM98, TNF, TNFSF18, TNFSF8, TOP2B, TOX, TPD52, TRAF2, TRAF3IP2, TREM2, TREML2, TUBB1,
TYRO3, TYROBP, UBASH3B, ULK3, USP44, VAV1, VWF, WNK4, YY1, ZAP70, ZBTB46, ZBTB7A, ZBTB7B, ZFP36L1, ZFP91, ZP2, ZP4

GO term: cell activation
A multicellular organismal process by which exposure to an activating factor such as a cellular or soluble ligand results in a change in the morphology or behavior of a cell.
Identifier: GO:0001775
Parent terms: is a cellular process; is a multicellular organismal process
Child terms with annotated genes: cell activation involved in immune response (88); egg activation (6); skeletal muscle satellite cell activation (1); platelet activation (34); keratinocyte activation (1); endothelial cell activation (6); leukocyte activation (248); glial cell activation (10); fibroblast activation (2)
